# FANCM-MHF complex

Organism: Candida albicans SC5314
Source: Gene Ontology annotations
Aspect: cellular component
Evidence codes: IBA biological aspect of ancestor

A protein complex contains the proteins FANCM and MHF, or their orthologs, plays an essential role in DNA remodeling, protects replication forks, and is conserved in eukaryotes.

Genes annotated directly (2):
- CAALFM_C112840WA (uncharacterized protein): part of, IBA
- CAALFM_CR10180WA (uncharacterized protein): part of, IBA

Identifier: GO:0071821
Parent terms: is a nuclear protein-containing complex
